# cholesterol monooxygenase (side-chain-cleaving) activity

Organism: Canis lupus familiaris
Source: Gene Ontology annotations
Aspect: molecular function
Evidence codes: IBA biological aspect of ancestor; IEA electronic annotation

Catalysis of the reaction: cholesterol + reduced adrenal ferredoxin + O2 = pregnenolone + 4-methylpentanal + oxidized adrenal ferredoxin + H2O.

Genes annotated directly (1):
- CYP11A1 (cytochrome P450 family 11 subfamily A member 1): enables, IEA; IBA

Identifier: GO:0008386
Parent terms: is a steroid hydroxylase activity; is a oxidoreductase activity, acting on paired donors, with incorporation or reduction of molecular oxygen, reduced iron-sulfur protein as one donor, and incorporation of one atom of oxygen
